negative regulation of innate immune response
Xenopus tropicalis, Gene Ontology annotations

Any process that stops, prevents, or reduces the frequency, rate or extent of the innate immune response.

Identifier: GO:0045824
Synonyms: down regulation of innate immune response; down-regulation of innate immune response; downregulation of innate immune response
Parent terms: is a negative regulation of response to biotic stimulus; is a negative regulation of defense response; is a negative regulation of response to external stimulus; is a regulation of innate immune response; is a negative regulation of immune response
Regulates: negatively regulates innate immune response
Child terms with annotated genes: negative regulation of response to type II interferon (5); negative regulation of type I interferon-mediated signaling pathway (1)
Aspect: biological process
Evidence codes: IBA biological aspect of ancestor

Genes annotated directly: involved in, IBA (6):
acod1lb acod1la cactin nlrc3 trafd1 acod1

Further genes annotated to more specific terms (6):
LOC100485144, LOC101731378, LOC108648819, nlrc5, parp14, parp14.2
